Organism: Mus musculus
Source: CellMarker 2.0
Tissue: Intestine
Condition: normal

Marker genes (5):
- Clec2h (C-type lectin domain family 2, member h): experiment (PMID 30886411)
- Fabp6 (fatty acid binding protein 6): experiment (PMID 30886411)
- Fgf15 (fibroblast growth factor 15): experiment (PMID 30886411)
- Mep1a (meprin 1 alpha): experiment (PMID 30886411)
- Muc17 (mucin 17, cell surface associated): experiment (PMID 30886411)

Cell type: Enterocyte distal cell, Intestine
Papers: Scalable analysis of cell-type composition from single-cell transcriptomics using deep recurrent learning. Nature methods 2019 (PMID 30886411)
